microRNA set: LINC00476
Species: Homo sapiens
Database: miEAA, NPInter precursor

microRNAs (3):
hsa-mir-122 hsa-mir-216b hsa-mir-320a
